Organism: Mus musculus (genes given as human orthologs)
Source: Harmonizome dataset MPO Gene-Phenotype Associations
Set type: phenotype
Association: gene-phenotype associations from phenotyping studies of knockout mice
Measurement: association by various assays depending on phenotype

Genes (56):
- MEFV (MEFV innate immunity regulator, pyrin)
- IFNB1 (interferon beta 1)
- CCR5 (C-C motif chemokine receptor 5)
- CCR4 (C-C motif chemokine receptor 4)
- IL1B (interleukin 1 beta)
- TLR2 (toll like receptor 2)
- BPIFA1 (BPI fold containing family A member 1)
- GNAI2 (G protein subunit alpha i2)
- GRN (granulin precursor)
- TAX1BP1 (Tax1 binding protein 1)
- NLRP1 (NLR family pyrin domain containing 1)
- SSTR4 (somatostatin receptor 4)
- ATG16L1 (autophagy related 16 like 1)
- ZC3H12A (zinc finger CCCH-type containing 12A)
- MAP4K1 (mitogen-activated protein kinase kinase kinase kinase 1)
- MAP3K8 (mitogen-activated protein kinase kinase kinase 8)
- BIRC3 (baculoviral IAP repeat containing 3)
- PILRB (paired immunoglobin like type 2 receptor beta)
- PINK1 (PTEN induced kinase 1)
- PCSK1 (proprotein convertase subtilisin/kexin type 1)
- IL1A (interleukin 1 alpha)
- MBTPS1 (membrane bound transcription factor peptidase, site 1)
- GFI1 (growth factor independent 1 transcriptional repressor)
- MYD88 (MYD88 innate immune signal transduction adaptor)
- NCOA3 (nuclear receptor coactivator 3)
- CASP12 (caspase 12 (gene/pseudogene))
- NLRC4 (NLR family CARD domain containing 4)
- DUSP1 (dual specificity phosphatase 1)
- CD44 (CD44 molecule (IN blood group))
- B3GNT2 (UDP-GlcNAc:betaGal beta-1,3-N-acetylglucosaminyltransferase 2)
- NOD2 (nucleotide binding oligomerization domain containing 2)
- PYCARD (PYD and CARD domain containing)
- CD200R1 (CD200 receptor 1)
- GBP5 (guanylate binding protein 5)
- TIPE2 (TNF alpha induced protein 8 like 2)
- CLEC6A (C-type lectin domain containing 6A)
- PIK3CG (phosphatidylinositol-4,5-bisphosphate 3-kinase catalytic subunit gamma)
- NLRX1 (NLR family member X1)
- NLRP3 (NLR family pyrin domain containing 3)
- AIM2 (absent in melanoma 2)
- SOCS2 (suppressor of cytokine signaling 2)
- STAT1 (signal transducer and activator of transcription 1)
- FCER1G (Fc epsilon receptor Ig)
- CCL13 (C-C motif chemokine ligand 13)
- DRD2 (dopamine receptor D2)
- P2RX7 (purinergic receptor P2X 7)
- CASP4 (caspase 4)
- TLR4 (toll like receptor 4)
- MMP7 (matrix metallopeptidase 7)
- MAPKAPK2 (MAPK activated protein kinase 2)
- NFKBIB (NFKB inhibitor beta)
- IL33 (interleukin 33)
- MUC2 (mucin 2, oligomeric mucus/gel-forming)
- SERPINB1 (serpin family B member 1)
- GPR65 (G protein-coupled receptor 65)
- CD300LF (CD300 molecule like family member f)

Set: abnormal interleukin-1 beta secretion
anomaly in the production or release of an interleukin-1 subtype that is synthesized as an inactive membrane-bound pro-protein on monocytes, macrophages and other cells; proteolytic processing of the precursor form by caspase 1 results in release of the active form of interleukin-1beta from the membrane (Mammalian Phenotype Ontology, MP_0008656)
Link: http://www.informatics.jax.org/searches/Phat.cgi?id=MP:0008656
